ZNF850 (zinc finger protein 850)
Homo sapiens, ChEA3 tissue library, breast

Content: genes co-expressed with the factor in samples of this tissue

Co-expressed genes (300):
MTO1, CA5A, ZNF891, SAG, ZNF793, WDR31, ZNF383, RPS6KA5, METTL2B, ZNF665, RP11-10O17.1, MORN3, OLA1P3, ZKSCAN3, ZNF765, RP11-169L17.3, ZNF674, ABRAXAS1, ZNF766, RP11-111M22.2, DPY19L2P2, MCF2L2, ACBD7, ZNF8, TCF23,
CYB5R5, C5AR2, ZNF556, PLCXD1, DNAL1, HINFP, LRRC57, MPLKIP, HYKK, TOGARAM2, CACNG8, ATP6V0A2, ZNF506, SLC35E3, PPP5D1P, ZNF445, GALR1, ZNF283, ZNF347, IDO2, CHST6, C2orf81, CSPG4P12, ZNF568, RP11-570L14.1,
RAD51D, SCAI, NANOG, ZNF554, MOGAT3, ZNF829, KLRD1, MEIOC, C2orf92, AP4S1, DDX25, C4orf36, NMNAT1, GEMIN6, ZNF225, CHRNA7, CFAP221, SLC4A5, RP11-308D16.2, ZNF774, CHST12, CACNB4, ZNF713, GABPB2, RP11-74M13.4,
ALG11, TMEM192, RILPL2, EYS, NPFFR1, EFCAB11, XPNPEP3, RP11-2I17.1, SMG1P7, SNX29P2, FBXO48, DRAXIN, SMIM31, SLC36A2, GTF2IP7, TMEM236, RASEF, ACOT11, KIR3DX1, CYP3A5, CCDC125, CRX, LRIG2, CLNK, RNF125,
CCDC30, KIF6, HELB, CNKSR3, OPA3, FAM153B, LRRTM4, ASB3, DNAH9, PSPN, OR7D2, CFAP92, ZNF549, TVP23C, FGF13, TMEM266, CCDC122, CNR2, WTIP, ZNF483, CRPPA, ZNF670-ZNF695, ZNF716, IZUMO1, MED9,
INO80C, PAAF1, TYW5, SLC26A8, RP11-307A17.2, ZNF396, ABHD1, ZNF70, ZFP14, IGHVII-30-43, HAP1, DHODH, PATE4, BNIP3P28, MS4A10, GSG1, LRMDA, TCEANC2, XKR4, KCTD19, SLC14A2, NOS1, GPR82, ZNF519, TSPAN10,
TMEM116, ATP1A4, ZNF154, ATCAY, SLC27A5, THAP6, MIR9-1HG, ASB18, ZNF90P3, XKR9, YIPF4, C17orf75, RAD9B, ABHD18, RP11-455G16.1, C4BPB, CRYBB2P1, SCN3B, DAPK2, RP11-444E17.6, ZNF714, AC156455.2, GTF2IRD2, MAPKAPK5, CASP16P,
SLC47A1, NPHP1, ZNF562, NPAP1, PKD1L2, RP11-231P20.2, CYSLTR1, ATXN3, AGBL4, LRRC2, GADL1, CTD-2521M24.4, SLC7A14, BCL2L14, SLC16A10, MYLK3, NQO2, AICDA, ASPA, TMEM212, TPTE2P2, VSIG1, HYAL4, RP5-1000K24.2, AL023806.1,
LRRC36, SCAND2P, KLHL33, SLFN12L, MTRFR, ZBTB25, SLC25A16, KSR2, PCDHA4, PCDHGA6, CDH7, KCNA7, ZNF726, GYG2P1, ZNF440, ORC4, DCDC1, ATP10B, PRND, GPALPP1, SLC6A20, CCL16, TMC2, HERC2P8, RP11-124D2.7,
AC110926.4, MORC4, TRMT9B, ZNF619, GOLGA6L22, DNAI4, MMS22L, CLN5, ZNF844, ZNF546, ZNF430, HLA-L, NIBAN3, CTD-3088G3.8, HTN1, ZNF566, SULT1B1, CTD-2311M21.2, SLC24A4, RP11-58E21.1, ZBTB8A, XRCC2, RP1-296G17.3, RP11-15G8.1, SEC14L6,
AC008072.1, ARL10, OR7E94P, HERC2P5, CTCFL, SULT1C2, CCDC158, MTFMT, ZNF470, TPH2, OTOA, MTCO1P25, MAS1, WDPCP, LCTL, LYRM7, C2CD3, COL28A1, AGO3, ZNF677, DACT3, AC008132.13, MITD1, ZNF345, KCNV1,
CYB5R4, WDR17, KPNA5, LILRA2, CREG2, CHAF1B, CDKL5, PNLIPRP1, IGFL4, CCNB3P1, UNC13C, GLIPR1L2, UQCRHL, RP11-153M7.3, UNC80, PRR19, FAM47E, CCR4, CTC-281F24.3, CFAP69, ZNF490, ZNF675, PIGP, SIRT5, CCDC62
